Organism: Homo sapiens
Source: Human Phenotype Ontology gene annotations

Genes with this phenotype in their diseases (2):
- MTHFR (methylenetetrahydrofolate reductase): Isolated exencephaly (ORPHA:563612, occasional); Isolated anencephaly (ORPHA:563609, occasional)
- VANGL2 (VANGL planar cell polarity protein 2): Isolated exencephaly (ORPHA:563612, occasional); Isolated anencephaly (ORPHA:563609, occasional)

Phenotype: Maternal fever in pregnancy
The occurrence of an elevated body temperature of the mother during pregnancy.
Identifier: HP:0030244
Synonyms: Maternal fever during pregnancy
Parent terms: is a Pregnancy history
